GO term: regulation of artery smooth muscle contraction
Species: Macaca mulatta
Database: Gene Ontology annotations
Description: Any process that modulates the frequency, rate or extent of artery smooth muscle contraction.
Identifier: GO:1905654
Parent terms: is a regulation of vascular associated smooth muscle contraction
Regulates: regulates artery smooth muscle contraction
Aspect: biological process
Evidence codes: IEA electronic annotation

Genes annotated directly (1):
- CALHM5 (calcium homeostasis modulator family member 5): involved in, IEA
